# asthma;

Organism: Homo sapiens
Source: Harmonizome dataset GAD Gene-Disease Associations
Set type: disease
Association: gene-disease associations curated from genetic association studies
Measurement: genetic association by data aggregation from genome-wide association and other genetic association studies

A chronic respiratory disease manifested as difficulty breathing due to the narrowing of bronchial passageways.. Tendency of the smooth muscle of the tracheobronchial tree to contract more intensely in response to a given stimulus than it does in the response seen in normal individuals. This condition is present in virtually all symptomatic patients with asthma. The most prominent manifestation of this smooth muscle contraction is a decrease in airway caliber that can be readily measured in the pulmonary function laboratory.|A form of bronchial disorder with three distinct components: airway hyper-responsiveness (RESPIRATORY HYPERSENSITIVITY), airway INFLAMMATION, and intermittent AIRWAY OBSTRUCTION. It is characterized by spasmodic contraction of airway smooth muscle, WHEEZING, and dyspnea (DYSPNEA, PAROXYSMAL).|A bronchial disease that is characterized by chronic inflammation and narrowing of the airways, which is caused by a combination of environmental and genetic factors resulting in recurring periods of wheezing (a whistling sound while breathing), chest tightness, shortness of breath, mucus production and coughing. The symptoms appear due to a variety of triggers such as allergens, irritants, respiratory infections, weather changes, excercise, stress, reflux disease, medications, foods and emotional anxiety. (Experimental Factor Ontology, EFO_0000270)

Genes (110):
- ABCB1 (ATP binding cassette subfamily B member 1)
- ACE (angiotensin I converting enzyme)
- ACKR1 (atypical chemokine receptor 1 (Duffy blood group))
- ADAM33 (ADAM metallopeptidase domain 33)
- ADRB2 (adrenoceptor beta 2)
- BDNF (brain derived neurotrophic factor)
- C3 (complement C3)
- CAT (catalase)
- CCL11 (C-C motif chemokine ligand 11)
- CCL2 (C-C motif chemokine ligand 2)
- CCL24 (C-C motif chemokine ligand 24)
- CCL26 (C-C motif chemokine ligand 26)
- CCR2 (C-C motif chemokine receptor 2)
- CCR5 (C-C motif chemokine receptor 5)
- CD14 (CD14 molecule)
- CD28 (CD28 molecule)
- CD40 (CD40 molecule)
- CD86 (CD86 molecule)
- CHI3L1 (chitinase 3 like 1)
- CHIA (chitinase acidic)
- CHML (CHM like Rab escort protein)
- CHRM1 (cholinergic receptor muscarinic 1)
- CHRM3 (cholinergic receptor muscarinic 3)
- CTLA4 (cytotoxic T-lymphocyte associated protein 4)
- CTTN (cortactin)
- CX3CR1 (C-X3-C motif chemokine receptor 1)
- CXCL8 (C-X-C motif chemokine ligand 8)
- CYBA (cytochrome b-245 alpha chain)
- CYP1A1 (cytochrome P450 family 1 subfamily A member 1)
- CYP1A2 (cytochrome P450 family 1 subfamily A member 2)
- CYP1B1 (cytochrome P450 family 1 subfamily B member 1)
- CYP24A1 (cytochrome P450 family 24 subfamily A member 1)
- CYP27A1 (cytochrome P450 family 27 subfamily A member 1)
- CYP27B1 (cytochrome P450 family 27 subfamily B member 1)
- CYP2D6 (cytochrome P450 family 2 subfamily D member 6 (gene/pseudogene))
- CYP2E1 (cytochrome P450 family 2 subfamily E member 1)
- CYP2R1 (cytochrome P450 family 2 subfamily R member 1)
- CYP3A4 (cytochrome P450 family 3 subfamily A member 4)
- DPP10 (dipeptidyl peptidase like 10)
- EPHX1 (epoxide hydrolase 1)
- EPHX2 (epoxide hydrolase 2)
- ERO1B (endoplasmic reticulum oxidoreductase 1 beta)
- GC (GC vitamin D binding protein)
- GSTM1 (glutathione S-transferase mu 1)
- GSTP1 (glutathione S-transferase pi 1)
- GSTT1 (glutathione S-transferase theta 1)
- HAVCR1 (hepatitis A virus cellular receptor 1)
- HAVCR2 (hepatitis A virus cellular receptor 2)
- HLA-DQA1 (major histocompatibility complex, class II, DQ alpha 1)
- HLA-DQB1 (major histocompatibility complex, class II, DQ beta 1)
- HLA-DRB1 (major histocompatibility complex, class II, DR beta 1)
- HLX (H2.0 like homeobox)
- IFNG (interferon gamma)
- IL10 (interleukin 10)
- IL12A (interleukin 12A)
- IL13 (interleukin 13)
- IL17A (interleukin 17A)
- IL17RB (interleukin 17 receptor B)
- IL18R1 (interleukin 18 receptor 1)
- IL18RAP (interleukin 18 receptor accessory protein)
- IL1A (interleukin 1 alpha)
- IL1B (interleukin 1 beta)
- IL1R1 (interleukin 1 receptor type 1)
- IL1RN (interleukin 1 receptor antagonist)
- IL2 (interleukin 2)
- IL33R (interleukin 33 receptor)
- IL4 (interleukin 4)
- IL4R (interleukin 4 receptor)
- IL6 (interleukin 6)
- IL6R (interleukin 6 receptor)
- INPP4A (inositol polyphosphate-4-phosphatase type I A)
- ITGB3 (integrin subunit beta 3)
- ITLN1 (intelectin 1)
- KCNMB1 (potassium calcium-activated channel subfamily M regulatory beta subunit 1)
- MIF (macrophage migration inhibitory factor)
- MS4A2 (membrane spanning 4-domains A2)
- MYLK (myosin light chain kinase)
- NAT2 (N-acetyltransferase 2)
- NOS3 (nitric oxide synthase 3)
- NPPA (natriuretic peptide A)
- NPSR1 (neuropeptide S receptor 1)
- NQO1 (NAD(P)H quinone dehydrogenase 1)
- NRG1 (neuregulin 1)
- OPN3 (opsin 3)
- ORMDL3 (ORMDL sphingolipid biosynthesis regulator 3)
- PARP1 (poly(ADP-ribose) polymerase 1)
- PDE4D (phosphodiesterase 4D)
- PHF11 (PHD finger protein 11)
- PON1 (paraoxonase 1)
- PON2 (paraoxonase 2)
- PTGDR (prostaglandin D2 receptor)
- PTGDR2 (prostaglandin D2 receptor 2)
- PTGS2 (prostaglandin-endoperoxide synthase 2)
- SERPINE1 (serpin family E member 1)
- SNW1 (SNW domain containing 1)
- SPINK5 (serine peptidase inhibitor Kazal type 5)
- STAT2 (signal transducer and activator of transcription 2)
- SULT1A1 (sulfotransferase family 1A member 1)
- TBX21 (T-box transcription factor 21)
- TIMD4 (T cell immunoglobulin and mucin domain containing 4)
- TLE4 (TLE family member 4, transcriptional corepressor)
- TLR1 (toll like receptor 1)
- TLR10 (toll like receptor 10)
- TLR2 (toll like receptor 2)
- TLR4 (toll like receptor 4)
- TLR6 (toll like receptor 6)
- TLR9 (toll like receptor 9)
- TNF (tumor necrosis factor)
- UGT1A6 (UDP glucuronosyltransferase family 1 member A6)
- VDR (vitamin D receptor)
